RFX6 (regulatory factor X6)
Homo sapiens, ChEA3 tissue library, other lower GI

Content: genes co-expressed with the factor in samples of this tissue

Co-expressed genes (300):
ST8SIA3, AFP, ONECUT2, TMEM207, FLRT3, GEMIN8P3, PIEZO2, SULT1E1, WASF1P1, CNTN6, NELL2, RP11-21G15.1, SCG2, ADGRG4, CPS1, EML4, NOL4, IGF2BP1, IGF2BP3, RP11-44N17.2, C5, RPL31P20, ADD3, OLFM3, CASK,
THRB, BEND4, PLD1, GLS, PDE3A, REEP1, SLITRK1, NXPH2, SLC2A2, NCAPD2P1, CCDC68, TFEC, GCNT1, ISX, SOX6, GAB1, A1CF, MEST, GALC, MAPK6P2, SULT1C3, RNF128, DUSP16, RELN, NELL1,
ATP8A1, NEDD4L, RP11-97F8.1, GALNTL6, SMLR1, ASIC5, BMP5, ACE2, DENND5B, GMFBP1, FOXA1, MED12L, CFTR, NEO1, NFATC2, MTRNR2L11, SEMA6D, PRKG2, RP11-466H18.1, FZD5, RP11-407N17.3, SSX2IP, FAT1, ONECUT1, CDH17,
CHRM3, PANK1, OTC, HEPH, GIPC2, ATRN, RALYL, UGT8, NR5A2, VPS35, LTA4H, RAG1, SLC5A12, SLC35D1, PRSS35, TRIM24, RAB3C, UNC5D, PLCXD2, RAVER2, RP11-256K9.1, PAG1, NIPAL1, PLA2G12B, F2RL1,
NCOA1, APC, RRAGD, GUCY2C, ENC1, MUC13, SPOCK3, SETD6P1, GPC6, SULT1C2, NHSL1, ZNF189, MYORG, GATA6, CILK1, KBTBD11, UGT3A1, PCSK1, SLC7A7, NRG3, MAF, RYR2, PGAM1P9, LDHAL6EP, ATP8B1,
CACNA1E, PROX1, SPANXN3, ARHGAP18, HNF4A, AGXT2, ANKS4B, TSPAN3, CROT, ACVR1C, HDAC1P1, MACIR, COBLL1, SH3BGRL2, SULT1B1, CHPT1, EPHX2, OAT, XK, GLCE, PBLD, ANO6, ADGRG6, TBL1Y, SLCO4C1,
SLITRK2, TRPC7, UNC93A, ZNF827, EGF, GOLIM4, PPIP5K1, MEP1A, MUC17, OIT3, SEMA3D, SCGN, C3orf22, CLDN6, STX3, NPY6RP, CCND2, NKX1-2, TENM1, NLRP14, MAB21L1, IGSF3, PAH, DAB1, CDON,
KANK4, POF1B, MB21D2, NEUROD1, ATP7B, PPP1R3C, ALDH18A1, APOB, AFM, LPGAT1, TNIK, MACC1, SEMA6A, KCNH7, RMND5A, PLOD2, LRPPRC, GNS, PPARA, MTMR4, MAGI3, GALNT8, CCK, SI, ENTPD7,
CXXC4, ASAH2, CNTNAP2, NR3C1, CAMK4, IFNB1, TMEM38B, CLRN3, CTNND2, SUCLG2, SLC16A10, ERBB3, FOLH1, TRIM71, RP11-313C15.2, ATP2B1, GABRB2, CUBN, DSP, CCNG1, SLC19A3, PTPRK, TSPAN6, DDAH1, LNX2,
TDP2, FOLH1B, TMEM45B, NCR3LG1, RP1-232L24.5, TRIM10, CLIC5, CASR, LY75-CD302, PANK3, SLC4A4, HHIP, PLAGL2, RP11-410C4.2, MYOM3, RP11-304C16.3, ELOVL7, NECTIN3, ACOX1, NOL4L, GUCY1A1, TOM1L1, VSTM2B, MPDZ, CDS1,
GALNT1, NRK, TCP10L2, CRKL, VIL1, NMNAT3, OCLN, MYO7A, RP11-641C17.1, SLC46A3, CTNNB1, NPTN, LY75, OR2AT4, PDZRN4, OSBP2, FCAMR, LRRC19, CPVL, B3GNT5, MLN, KLHL23, KLHL13, AADAC, INSM1,
GNG12, MOB3B, LRATD1, ADGRG7, FMO1, SHISA3, ZNF354B, FSTL5, NET1, UNC5CL, SUSD1, C1orf116, ABCC2, CYP2C18, SOFU1, SAMD5, SLC6A20, PLXDC2, MRO, PLCE1, RP11-572P18.1, BCL11B, RP11-449L13.2, PLA2G12A, SCPEP1
